Organism: Xenopus laevis
Source: Alliance of Genome Resources disease annotations
Evidence codes: IEA electronic annotation

Associated genes (5):
- dsc3.S (desmocollin 3 S homeolog): implicated via orthology, IEA based on DSC3 (Hsa)
- adam17.S (ADAM metallopeptidase domain 17 S homeolog): implicated via orthology, IEA based on ADAM17 (Hsa)
- adam17.L (ADAM metallopeptidase domain 17 L homeolog): implicated via orthology, IEA based on ADAM17 (Hsa)
- dsc3.L (desmocollin 3 L homeolog): implicated via orthology, IEA based on DSC3 (Hsa)
- poc1a.L (POC1 centriolar protein A L homeolog): implicated via orthology, IEA based on POC1A (Hsa)

Further genes annotated to more specific terms (102):
ahsg.L alx4.L alx4.S antxr1.L antxr1.S apcdd1.L apcdd1.S ar.L bdnf.L bdnf.S c2h3orf52.L c2h3orf52.S cdh3.L cdh3.S cldn1.L cldn1.S ctla4.L ctla4.S dcaf17.L dnmt1.L dnmt1.S dph1.L dph2.L dph5.S eda.L
eda.S edar.L edar.S edaradd.L edaradd.S ednra.L ednra.S ehmt2.L eps8l3.L eps8l3.S esr2.L foxn1.L foxn1.S gja1.L gja1.S hdac1.L hdac1.S hdac2.L hdac2.S hdac7.L hdac7.S htra1.L htra1.S igf1.L igf1.S
ikbkg.L il18.L il18.S kdf1.L kdf1.S kdm1a.L kdm1a.S kdm4a.L kdm4a.S kdm4b.L kdm4c.L kdm4c.S kdm5a.L kdm5a.S lef1.L lef1.S lipi.L lipi.S lpar6.L lpar6.S lss.S mbtps2.L mx1.L nfkbia.L nfkbia.S
notch4.S odc1.L odc1.S ppp1cb.L ppp1cb.S ptpn22.L rbm28.L rpl21.L rpl21.S shoc2.L shoc2.S smarca2.L smarca2.S snrpe.L snrpe.S sox18.L sox18.S srebf1.L srebf1.S st14.L st14.S tpmt.L vdr.L vdr.S wnt10a.L
wnt10a.S zpr1.L

Disease: hypotrichosis
A hair disease that is characterized by sparse hair on the scalp resulting from abnormal hair follicle development and has material basis in mutations in proteins involved in hair growth, division or proliferation of cells within hair follicles.
Identifier: DOID:4535
Synonyms: Hypotrichoses
Parent terms: is a hair disease
Child terms with annotated genes: autosomal recessive congenital ichthyosis 11 (2); hypotrichosis 15 (2); diphthamide deficiency syndrome (3); hypotrichosis 14 (1); Nicolaides-Baraitser syndrome (2); hypotrichosis 1 (4); hypotrichosis 5 (2); hypotrichosis 7 (2); hypotrichosis 8 (2); hypotrichosis 11 (2); hypotrichosis 12 (2); congenital hypotrichosis with juvenile macular dystrophy (2); hypotrichosis-lymphedema-telangiectasia syndrome (2); Schopf-Schulz-Passarge syndrome (2); hypohidrotic ectodermal dysplasia (13); alopecia (66)
